Kinase: STK24 (serine/threonine kinase 24)
Species: Homo sapiens
Database: KEA3, HIPPIE library
Content: binding partners from HIPPIE

Interacting proteins (195):
FGFR1OP2 PSMA2 STRN4 ATXN2L CASP8 PGAM5 PRCP PPP2R1A HSPA5 TCP1 NEFH CTTNBP2 HSP90AB1 HSCB SCPEP1 TRIM25 RPL38 CCT7 PPP2R1B HNRNPA3 PSMD14 KRT90P PSMA3 RPL37A CCT4
SUB1 PSMC1 IRS4 RPL24 TUBA1C PSMB2 CSK PSMD13 PSMD8 PSMA6 HPT RPS29 AHSA1 TBR1 RPL27 RPL23 SLMAP YBX1 C1QBP STRN MAT2B RPL29 DDX5 PSMD11 RPS27A
RPS2 HNRNPA2B1 EIF5 PSMC5 NUDT21 RPL37 RPL22 RAN VIM RPS16 NEK4 ELAVL1 MAD1L1 TAF15 TRAF3IP3 SUMO1 PGCKA1 RPL35 SYNCRIP PPP2CA MSN DYNLL1 COG5 RPS19 TBCB
PSMB5 NEDD4 MAGIX JPH3 ASNS RPL17 TRMT6 FUS STK11 RPL31 LRPPRC G3BP2 PDIA4 ZBTB24 RPS7 TLK2 CDC5L PSMD3 RBBP7 SNRPD2 MOB4 ALDH7A1 PSMA1 THOC6 PSMB7
HSP90AA1 LGALS3BP MATR3 HNRNPH3 CEP135 STK25 RPL27A DNAJA2 PSMD12 RPL36AL CASP3 RPL19 PSMA4 NEAT1 PSMD4 DSP PDCD10 RPLP2 PPP1CA PSMC2 RPS23 RPS3 CASP7 RPS15 PSMC6
MCC PSMC3 TFG PSMB6 FLG2 BAG2 ATP6V1C2 PSMB1 RPL12 PPP2CB ERBB2 CAD CCT5 DCD ACTBL2 XPO1 STK24 HSPH1 RBBP4 RPS27 CCDC6 RPS4X RPS13 RPS5 ISOC1
PDCD6IP CCT2 RPS14 RPS27L RPS3A CCT8 RPL13 H1-2 RPL4 APOD PSMA7 FABP5 HSPA8 EWSR1 TUBB4B SNRPD3 GFAP RPS6 CEP19 H1-4 CCT3 RPL7 VAV2 PSMD2 CTTNBP2NL
LRRK2 FAU SUMO2 STK38L RPL36A SIKE1 STK26 RPS11 CCNK HSPA9 RPS24 RPL23A PSMA5 CCT6A CDH1 SUMO3 PSMD6 DBT PSMD1 STRN3
